Organism: Xenopus laevis
Source: Gene Ontology annotations
Aspect: biological process
Evidence codes: IEA electronic annotation

Genes annotated directly (2):
- kcng3.L: acts upstream of or within, IEA
- kcng3.S: acts upstream of or within, IEA

Further genes annotated to more specific terms (2):
kcnab2.L, kcns1.L

GO term: regulation of potassium ion transport
Any process that modulates the frequency, rate or extent of the directed movement of potassium ions (K+) into, out of or within a cell, or between cells, by means of some agent such as a transporter or pore.
Identifier: GO:0043266
Synonyms: regulation of K+ transport; regulation of potassium transport
Parent terms: is a regulation of metal ion transport
Regulates: regulates potassium ion transport
Child terms with annotated genes: regulation of potassium ion transmembrane transport (2)
